negative regulation of heterotypic cell-cell adhesion (GO:0034115)
Homo sapiens, miEAA, GO Annotations mature

microRNAs (1):
- hsa-miR-221-3p
